mitochondrial complex V (ATP synthase) deficiency
Danio rerio, Alliance of Genome Resources disease annotations

A mitochondrial metabolism disease characterized by impaired function of one or more of the proteins making up the mitochondrial proton-transporting ATP synthase complex.

Identifier: DOID:0111143
Parent terms: is a mitochondrial metabolism disease
Child terms with annotated genes: mitochondrial complex V (ATP synthase) deficiency nuclear type 1 (1); mitochondrial complex V (ATP synthase) deficiency nuclear type 2 (1); mitochondrial complex V (ATP synthase) deficiency nuclear type 3 (1); mitochondrial complex V (ATP synthase) deficiency nuclear type 4 (1); mitochondrial complex V (ATP synthase) deficiency nuclear type 5 (1); mitochondrial complex V (ATP synthase) deficiency nuclear type 7 (1); mitochondrial complex V (ATP synthase) deficiency nuclear type 6 (1)
Evidence codes: IEA electronic annotation

Associated genes (3):
- atp5mc1 (ATP synthase membrane subunit c locus 1): implicated via orthology, IEA based on ATPsynC (Dme)
- atp5mc3a (ATP synthase membrane subunit c locus 3a): implicated via orthology, IEA based on ATPsynC (Dme)
- atp5mc3b (ATP synthase membrane subunit c locus 3b): implicated via orthology, IEA based on ATPsynC (Dme)

Further genes annotated to more specific terms (7):
- tmem70 (transmembrane protein 70)
- atp5f1a (ATP synthase F1 subunit alpha)
- atp5po (ATP synthase peripheral stalk subunit OSCP)
- atp5f1d (ATP synthase F1 subunit delta)
- atpaf2 (ATP synthase mitochondrial F1 complex assembly factor 2)
- atp5mk (ATP synthase membrane subunit k)
- atp5f1e (ATP synthase F1 subunit epsilon)
